Charcot-Marie-Tooth disease axonal type 2F
Xenopus tropicalis, Alliance of Genome Resources disease annotations

A Charcot-Marie-Tooth disease type 2 that has material basis in mutation in the gene encoding heat-shock 27-kD protein-1 (HSPB1).

Identifier: DOID:0110163
Synonyms: autosomal dominant Charcot-Marie-Tooth disease type 2F; Charcot-Marie-Tooth disease, neuronal, type 2F; Charcot-Marie-Tooth disease type 2F; Charcot-Marie-Tooth neuronal type 2F; Charcot-Marie-Tooth neuropathy, type 2F; CMT 2F
Parent terms: is a Charcot-Marie-Tooth disease type 2; is a autosomal dominant disease
Evidence codes: IEA electronic annotation

Associated genes (1):
- hspb1 (heat shock protein family B (small) member 1): implicated via orthology, IEA based on HSPB1 (Hsa)
